MG(18:2(9Z,12Z)/0:0/0:0)
Homo sapiens, Harmonizome dataset HMDB Metabolites of Enzymes

Link: http://www.hmdb.ca/metabolites/HMDB11568
Set type: metabolite
Association: protein-metabolite associations by manual literature curation
Measurement: association by literature curation

Genes (8):
- ACP6 (acid phosphatase 6, lysophosphatidic)
- AGK (acylglycerol kinase)
- ENPP6 (ectonucleotide pyrophosphatase/phosphodiesterase 6)
- LIPE (lipase E, hormone sensitive type)
- MGLL (monoglyceride lipase)
- MOGAT1 (monoacylglycerol O-acyltransferase 1)
- MOGAT2 (monoacylglycerol O-acyltransferase 2)
- MOGAT3 (monoacylglycerol O-acyltransferase 3)
